# PHGDH

Organism: Homo sapiens
Source: miEAA, NPInter mature

microRNAs (33):
hsa-miR-103a-2-5p hsa-miR-107 hsa-miR-1225-3p hsa-miR-1229-3p hsa-miR-1266-5p hsa-miR-128-3p hsa-miR-1290 hsa-miR-136-3p hsa-miR-137-3p hsa-miR-143-3p hsa-miR-1471 hsa-miR-17-3p hsa-miR-194-3p hsa-miR-216a-3p hsa-miR-27a-3p hsa-miR-27b-3p hsa-miR-298 hsa-miR-3174 hsa-miR-3176 hsa-miR-331-3p hsa-miR-33b-3p hsa-miR-3681-3p hsa-miR-4257 hsa-miR-4259 hsa-miR-483-3p
hsa-miR-486-3p hsa-miR-510-5p hsa-miR-515-3p hsa-miR-519e-3p hsa-miR-571 hsa-miR-615-3p hsa-miR-759 hsa-miR-877-3p
